# PMC10910747__F8

Organism: Homo sapiens
Source: Harmonizome dataset PFOCR Pathway Figure Associations 2024
Set type: pathway
Association: protein-pathway associations extracted from figures in published literature
Measurement: association by literature curation

Working model: BMP9/BMP10/ALK1/SMAD4 Signaling drives the regulation of direct and indirect pathways in ECs (Pathway Figure Optical Character Recognition, )

Genes (12):
HAS2 CDK4 ID1 BMP10 EPS15 SMAD4 PTGS2 SMAD6 SELE ERG SMAD5 SMAD1

Study: PMC10910747
Link: https://pfocr.wikipathways.org/figures/PMC10910747__F8.html
